Organism: Homo sapiens
Source: ChEA3 tissue library, other lower GI
Content: genes co-expressed with the factor in samples of this tissue

Co-expressed genes (300):
NEMF, ARID4B, NAA15, HOOK3, SREK1, ARID4A, SCAF11, SCAI, THOC2, SRSF11, GTPBP10, SNRNP48, GPALPP1, KRR1, ST8SIA5, IFT81, ZNF100, PRPF40A, RBM25, CEP83, RSF1, GCFC2, RPGR, CWC22, NAA16,
ICA1L, MIER1, CCP110, C5orf24, ATRX, CEP290, PHIP, KIF3A, DCAF10, RP5-966M1.7, AC026348.1, RP3-382I10.7, MTREX, ZNF680, MAP9, ZFYVE16, ZNF397, TRIM13, FRA10AC1, ZMYM6, CEP135, PRKAA2, EMC2, NDUFAF6, MRPL42,
AEBP2, ZNF595, OTUD6B, TMEM232, RGS22, ZNF439, SSR1, PPIL4, SMC5, MRE11, INSL4, FBXO22, ZNF431, TLCD5, ZNF197, TRNT1, RP11-313J2.1, U2SURP, STAM2, JMY, LRRC58, UEVLD, RBM41, PNISR, METTL14,
AC007000.10, PPM1K, ZNF799, ZNF566, RP13-210D15.8, PAWR, ANKRD12, ZNF708, TOPORS, MAN1A2, ORC2, UFL1, ZNF615, DHX36, TAF1B, PIGA, SENP7, ZNF257, CNOT7, TMEM167B, RNF180, ZNF268, RP11-366M4.11, CCDC66, ZNF470,
NPIPB9, PPP2R5E, LRRC39, THAP6, CLHC1, GXYLT1, APLF, ALG11, ZNF440, SPPL2A, LRRC34, DNAJB14, MIGA1, ZFC3H1, ODF2L, SOCS4, ZMAT1, CCDC186, GPR135, KTN1, ZNF675, ZNF37A, ZNF682, ESCO1, SMC6,
YIPF6, PSMD12, CHORDC1, XIAP, SYT14, MINDY2, AL354822.1, SMIM14, RP11-632K20.7, ERGIC2, DCAF17, ZNF253, ATG4C, ZNF626, SUV39H2, FUT9, EXOC1, RNF115, CCDC39, EFCAB13, KPNA3, RP11-474D14.2, RP11-210N13.1, RP11-526D8.11, NOXRED1,
SLC22A16, GMFB, BDP1, PPIG, AACSP1, RUFY2, DBT, CATSPERE, RP11-64D22.1, SLFN12, EIF4E, RUFY3, STYX, SEPTIN14, INTS2, BCLAF1, TMEM33, UACA, ZKSCAN1, USP8, PHF6, SANBR, MICU3, RP11-255H23.2, ARL6,
CTDSPL2, CCNT1, DNTTIP2, ASB4, CRLF3, KLHL28, REST, ZNF790, LYRM7, CRYZP1, ZNF107, SNTB2, ZNF493, HERC4, PARP11, CNTN3, DDX6, FRRS1, FBXO45, RFX3, CARF, NUP62CL, STMN1P1, BNIP3P26, TAS2R20,
EIF2AK2, RAD50, ZNF326, MTND5P28, MAGT1, ANKRD26P4, CTD-2245F17.3, DGKH, UTP15, IFT74, SPDYA, ZBTB6, ZFAND4, RP11-678L1.1, RP11-213G2.3, ALG6, ZMYM5, ZNF546, CBR4, CUL5, FZD3, PIAS2, ZNF461, OSTCP1, CHIC1,
ZNF37BP, PCDHB13, ENPP5, GPATCH2, METTL8, TYW5, MAK, DNAJC25, KIAA1958, FSD1L, BLZF1, SLC68A2P, TAS2R14, TMTC3, DNM1L, TDRD6, KRABD5, EFCAB7, GPR137C, PATE2, PDE6C, WHAMMP2, HOMER1, ZNF252P, ZNF92,
CERT1, TLK1, SLX4IP, ZNF726, TVP23B, PAPOLG, CTD-2623N2.3, RP1-290F12.3, ZNF597, RP11-586E1.1, FGFR1OP2, MTX3, VN1R83P, MDM4, KLHL27, APPL1, AGO3, PP2D1, ODR4, FOXD4L5, ZNF264, NAA25, WDR5B, TRIM33, CACUL1,
RP11-255H23.5, BAZ1A, TRIP11, ZNF737, SLC30A7, SLC33A1, KRIT1, MAP3K2, GIN1, RP3-468K18.6, KLHL7, ZNF195, VNN3P, ZNF260, IFT80, FERRY3, DNAJC21, CDC27, ATAD5, EBAG9, MIS18BP1, PACRGL, CARNMT1, TENT4B, TMEM106B

Transcription factor: PURA (purine rich element binding protein A)
